Set: Vemurafenib
Species: Homo sapiens
Database: Enrichr library MAGMA Drugs and Diseases
Set type: genes mapped to variants associated with a trait
Resource: https://github.com/nybell/drugsets/tree/main/DATA/GENESETS

Genes (30):
- PTEN (phosphatase and tensin homolog)
- CDKN2A (cyclin dependent kinase inhibitor 2A)
- AKT1 (AKT serine/threonine kinase 1)
- NF1 (neurofibromin 1)
- NRAS (NRAS proto-oncogene, GTPase)
- STAG2 (STAG2 cohesin complex component)
- PIK3R2 (phosphoinositide-3-kinase regulatory subunit 2)
- YES1 (YES proto-oncogene 1, Src family tyrosine kinase)
- MET (MET proto-oncogene, receptor tyrosine kinase)
- MAP2K1 (mitogen-activated protein kinase kinase 1)
- ABCB1 (ATP binding cassette subfamily B member 1)
- MITF (melanocyte inducing transcription factor)
- CIC (capicua transcriptional repressor)
- KRAS (KRas proto-oncogene, GTPase)
- CYP3A4 (cytochrome P450 family 3 subfamily A member 4)
- STAG3 (STAG3 cohesin complex component)
- SOX10 (SRY-box transcription factor 10)
- CSF1R (colony stimulating factor 1 receptor)
- PIK3CA (phosphatidylinositol-4,5-bisphosphate 3-kinase catalytic subunit alpha)
- RAF1 (Raf-1 proto-oncogene, serine/threonine kinase)
- CYP1A2 (cytochrome P450 family 1 subfamily A member 2)
- BRAF (B-Raf proto-oncogene, serine/threonine kinase)
- MAP2K2 (mitogen-activated protein kinase kinase 2)
- EGFR (epidermal growth factor receptor)
- ATXN1L (ataxin 1 like)
- HRAS (HRas proto-oncogene, GTPase)
- PREX2 (phosphatidylinositol-3,4,5-trisphosphate dependent Rac exchange factor 2)
- RAC1 (Rac family small GTPase 1)
- TP53 (tumor protein p53)
- AKT3 (AKT serine/threonine kinase 3)
